Set: regulation of protein kinase activity (GO:0045859)
Species: Drosophila melanogaster
Database: FlyEnrichr library GO Biological Process 2018
Set type: genes annotated to a Gene Ontology biological process

Genes (15):
- Abi (Abelson interacting protein)
- Cdc42 (Cell division cycle 42)
- CG6345 (uncharacterized protein)
- CG8441 (uncharacterized protein)
- CG9286 (uncharacterized protein)
- chif (chiffon)
- dap (dacapo)
- Dap160 (Dynamin associated protein 160)
- fry (furry)
- gnu (giant nuclei)
- l(2)gl (lethal (2) giant larvae)
- par-6 (par-6)
- PRAS40 (Proline-rich Akt substrate 40 kDa)
- Pten (Phosphatase and tensin homolog)
- Src64B (Src oncogene at 64B)
